GO term: apicolateral plasma membrane
Species: Sus scrofa
Database: Gene Ontology annotations
Description: The apical end of the lateral plasma membrane of epithelial cells.
Identifier: GO:0016327
Synonyms: apical lateral plasma membrane
Parent terms: is a plasma membrane region
Aspect: cellular component
Evidence codes: IBA biological aspect of ancestor; IEA electronic annotation

Genes annotated directly (1):
- MTCL1 (microtubule crosslinking factor 1): is active in, IBA

Genes annotated directly: located in, IEA (12):
CDH2, CLDN8, CRB2, CTNNB1, CXADR, EPPK1, FZD6, KRT19, KRT8, MPDZ, PALM, SLC28A2
